# colitis

Organism: Saccharomyces cerevisiae S288C
Source: Alliance of Genome Resources disease annotations
Evidence codes: IEA electronic annotation

An inflammatory bowel disease that involves inflammation located in colon.

Associated genes (17):
- ABF2 (DNA-binding protein ABF2): marker via orthology, IEA based on Hmgb1 (Rno)
- AQY3 (Aqy3p): marker via orthology, IEA based on AQP7 (Hsa)
- ATP1 (F1F0 ATP synthase subunit alpha): marker via orthology, IEA based on Atp5f1a (Rno)
- ATP16 (F1F0 ATP synthase subunit delta): marker via orthology, IEA based on Atp5f1d (Rno)
- CAR1 (arginase): marker via orthology, IEA based on ARG1 (Hsa)
- CTA1 (catalase A): implicated via orthology, IEA based on Cat (Rno)
- CTT1 (catalase T): implicated via orthology, IEA based on Cat (Rno)
- FPS1 (Fps1p): marker via orthology, IEA based on AQP7 (Hsa)
- FUS3 (mitogen-activated serine/threonine-protein kinase FUS3): marker via orthology, IEA based on Mapk1 (Rno) | implicated via orthology, IEA based on Mapk3 (Rno)
- GAT1 (Gat1p): marker via orthology, IEA based on Gata3 (Rno)
- GZF3 (Gzf3p): marker via orthology, IEA based on Gata3 (Rno)
- HMX1 (Hmx1p): marker via orthology, IEA based on Hmox1 (Rno)
- HSF1 (stress-responsive transcription factor HSF1): marker via orthology, IEA based on Hsf1 (Rno)
- KSS1 (mitogen-activated serine/threonine-protein kinase KSS1): marker via orthology, IEA based on Mapk1 (Rno) | implicated via orthology, IEA based on Mapk3 (Rno)
- MSH2 (mismatch repair ATPase MSH2): marker via orthology, IEA based on Msh2 (Rno)
- SCH9 (serine/threonine protein kinase SCH9): marker via orthology, IEA based on Akt1 (Rno)
- YVC1 (Yvc1p): marker via orthology, IEA based on Trpv1 (Rno)

Further genes annotated to more specific terms (13):
- SMF3 (putative divalent metal ion transporter SMF3)
- GTT2 (glutathione transferase GTT2)
- RHO1 (Rho family GTPase RHO1)
- FRE5 (putative ferric-chelate reductase)
- FRE8 (putative ferric-chelate reductase)
- STE6 (ATP-binding cassette a-factor transporter STE6)
- SSE1 (adenyl-nucleotide exchange factor SSE1)
- SSE2 (adenyl-nucleotide exchange factor SSE2)
- SMF2 (divalent metal ion transporter SMF2)
- NMA111 (Nma111p)
- SMF1 (divalent metal ion transporter SMF1)
- PHO8 (alkaline phosphatase PHO8)
- AIM14 (putative metalloreductase)

Identifier: DOID:0060180
Synonyms: colitides
Parent terms: is a inflammatory bowel disease; is a colonic disease
Child terms with annotated genes: ulcerative colitis (15)
